Nucleobase-containing Compound Metabolic Process (GO:0006139)
Homo sapiens, Enrichr library GO Biological Process 2026

Set type: genes annotated to a Gene Ontology biological process
Resource: http://www.geneontology.org/

Genes (36):
FPGS, NUDT18, PRPSAP1, POLR3H, CTPS1, ENPP1, ATIC, TK2, NUDT2, DXO, NUDT5, NUDT15, GDA, SLC28A2, EXD2, DPYSL2, DUT, BPNT1, POLR1H, TPMT, PRPS2, ERH, MTAP, SETMAR, REXO2,
UPP1, OAS3, CRMP1, OAS2, TK1, PDE12, SLC29A1, ANKLE1, PRPSAP2, NUDT9, PNP
